# Parkinson's disease 25

Organism: Rattus norvegicus
Source: Rat Genome Database disease ontology annotations
Evidence codes: ISO sequence orthology

An early-onset Parkinson's disease characterized by mild to moderately impaired intellectual development that has material basis in homozygous or compound heterozygous mutation in the PTPA gene on chromosome 9q34.11.

Genes annotated directly (1):
- Ptpa (protein phosphatase 2 phosphatase activator): ISO from ClinVar; ISO from OMIM

Identifier: DOID:0070486
Synonyms: autosomal recessive early-onset Parkinson disease 25 with impaired intellectual development; PARK25
Parent terms: is a autosomal recessive disease; is a early-onset Parkinson's disease; is a intellectual disability
